# PD139640

Organism: Homo sapiens
Source: Probes & Drugs

Targets (4):
- F13A1 (coagulation factor XIII A chain): covalent; biochemical pActivity 6.51
- TGM1 (transglutaminase 1): biochemical pActivity 5.27
- TGM2 (transglutaminase 2): covalent; biochemical pActivity 6.09; cellular pActivity 6.09
- TGM3 (transglutaminase 3): covalent
